Set: regulation of vasoconstriction
Species: Homo sapiens
Database: Harmonizome dataset GO Biological Process Annotations 2023
Description: Any process that modulates the frequency, rate or extent of reductions in the diameter of blood vessels. (Gene Ontology, GO_0019229)
Link: http://amigo.geneontology.org/amigo/term/GO_0019229
Set type: biological process
Association: gene-biological process associations from curated gene annotations
Measurement: association by literature curation

Genes (27):
ACE, AVPR1A, TRPM4, KCNMB4, ECE1, AVPR2, F2R, ZDHHC21, CAV1, CHRM3, SMTNL1, BDKRB2, AGT, ADRA1D, KCNMB2, BMPR2, FGA, ATP2B1, ACE2, FGB, OXTR, TBXA2R, ADM, FGG, AVPR1B,
PER2, AGTR1
